Macular hypopigmentation
Homo sapiens, Human Phenotype Ontology gene annotations

Decreased amount of pigmentation in the macula.

Identifier: HP:0007988
Synonyms: Macular depigmentation
Parent terms: is a Abnormal macular pigmentation

Genes with this phenotype in their diseases (5):
- ADAR (adenosine deaminase RNA specific): Dyschromatosis symmetrica hereditaria (ORPHA:41, very frequent)
- IFT74 (intraflagellar transport 74): Bardet-Biedl syndrome 22 (OMIM:617119, 1/1)
- OCA2 (OCA2 melanosomal transmembrane protein): Oculocutaneous albinism type 2 (ORPHA:79432, frequent)
- MC1R (melanocortin 1 receptor): Oculocutaneous albinism type 2 (ORPHA:79432, frequent)
- NMNAT1 (nicotinamide nucleotide adenylyltransferase 1): Leber congenital amaurosis 9 (OMIM:608553, 1/11)
